Organism: Saccharomyces cerevisiae S288C
Source: Gene Ontology annotations
Aspect: biological process
Evidence codes: IBA biological aspect of ancestor; IDA direct assay; IEA electronic annotation; IMP mutant phenotype; IPI physical interaction; NAS non-traceable author statement

Genes annotated directly (24):
- BRF1 (transcription factor TFIIIB subunit BRF1): involved in, IEA
- RET1 (DNA-directed RNA polymerase III core subunit RET1): involved in, IDA PMID:16362040
- RPB10 (DNA-directed RNA polymerase core subunit RPB10): involved in, IDA PMID:16362040
- RPB5 (DNA-directed RNA polymerase core subunit RPB5): involved in, IDA PMID:16362040
- RPB8 (DNA-directed RNA polymerase core subunit RPB8): involved in, IDA PMID:16362040
- RPC10 (DNA-directed RNA polymerase core subunit RPC10): involved in, IDA PMID:16362040
- RPC11 (DNA-directed RNA polymerase III core subunit RPC11): involved in, IDA PMID:16362040
- RPC17 (DNA-directed RNA polymerase III subunit RPC17): involved in, IPI with BRF1 PMID:10611227; IDA PMID:16362040; IEA; IBA
- RPC19 (DNA-directed RNA polymerase core subunit RPC19): involved in, IDA PMID:16362040
- RPC25 (DNA-directed RNA polymerase III subunit RPC25): involved in, IMP PMID:15612920; IDA PMID:16362040; IBA
- RPC31 (DNA-directed RNA polymerase III subunit C31): involved in, IDA PMID:16362040; IMP PMID:7835345
- RPC34 (DNA-directed RNA polymerase III subunit C34): involved in, IDA PMID:16362040; IEA
- RPC37 (DNA-directed RNA polymerase III subunit C37): involved in, IDA PMID:16362040
- RPC40 (DNA-directed RNA polymerase core subunit RPC40): involved in, IDA PMID:16362040
- RPC53 (DNA-directed RNA polymerase III subunit C53): involved in, IDA PMID:16362040
- RPC82 (DNA-directed RNA polymerase III subunit C82): involved in, IDA PMID:16362040
- RPO26 (DNA-directed RNA polymerase core subunit RPO26): involved in, IDA PMID:16362040
- RPO31 (DNA-directed RNA polymerase III core subunit RPO31): involved in, IDA PMID:16362040
- TFC1 (transcription factor TFIIIC subunit TFC1): involved in, NAS PMID:9418847; IEA; IBA
- TFC3 (transcription factor TFIIIC subunit TFC3): involved in, NAS PMID:9418847; IEA; IBA
- TFC4 (transcription factor TFIIIC subunit TFC4): involved in, NAS PMID:9418847; IBA
- TFC6 (transcription factor TFIIIC subunit TFC6): involved in, NAS PMID:9418847; IBA
- TFC7 (transcription factor TFIIIC subunit TFC7): involved in, NAS PMID:9418847
- TFC8 (transcription factor TFIIIC subunit TFC8): involved in, NAS PMID:9418847

Complexes and other annotated entities (2):
- DNA-directed RNA polymerase III complex: involved in, IDA PMID:16362040
- General transcription factor TFIIIC complex: involved in, NAS PMID:9418847

Further genes annotated to more specific terms (5):
- NHP6A (high-mobility group nucleosome-binding protein)
- BDP1 (transcription factor TFIIIB subunit BDP1)
- SUB1 (chromatin-binding transcription coactivator SUB1)
- SPT15 (TATA-binding protein)
- NHP6B (high-mobility group nucleosome-binding protein)

GO term: transcription initiation at RNA polymerase III promoter
A transcription initiation process that takes place at a RNA polymerase III gene promoter. Transfer RNAs (tRNA) genes, as well as some other non-coding RNAs, are transcribed by RNA polymerase III.
Identifier: GO:0006384
Synonyms: transcription initiation from Pol III promoter; transcription initiation from RNA polymerase III promoter
Parent terms: is a DNA-templated transcription initiation; part of transcription by RNA polymerase III
Child terms with annotated genes: RNA polymerase III preinitiation complex assembly (6)
